Organism: Rattus norvegicus
Source: Rat Genome Database disease ontology annotations
Evidence codes: ISO sequence orthology

Genes annotated directly (28):
- Ccl20 (C-C motif chemokine ligand 20): ISO PMID:17545018
- Cd8a (CD8 subunit alpha): ISO PMID:25774455
- Ctla4 (cytotoxic T-lymphocyte-associated protein 4): ISO PMID:23754510
- Foxp3 (forkhead box P3): ISO PMID:23754510
- Ifna1 (interferon, alpha 1): treatment, ISO PMID:25774455
- Il10 (interleukin 10): ISO PMID:23754510
- Il12b (interleukin 12B): ISO PMID:23754510 | treatment, ISO PMID:16114559
- Il2 (interleukin 2): ISO PMID:23754510
- Il21 (interleukin 21): ISO PMID:31414711
- Il4 (interleukin 4): ISO PMID:23754510 | treatment, ISO PMID:16114559
- Il6 (interleukin 6): ISO PMID:23754510
- Klrk1 (killer cell lectin like receptor K1): ISO PMID:23754510
- Mapk8 (mitogen-activated protein kinase 8): treatment, ISO PMID:25774455
- Myd88 (MYD88, innate immune signal transduction adaptor): ISO PMID:23754510
- Ncr1 (natural cytotoxicity triggering receptor 1): ISO PMID:23754510
- Pdcd1 (programmed cell death 1): ISO PMID:23754510
- Ptpn11 (protein tyrosine phosphatase, non-receptor type 11): ISO PMID:18543080
- Ptpn6 (protein tyrosine phosphatase, non-receptor type 6): ISO PMID:18543080
- Serpinf1 (serpin family F member 1): disease progression, ISO PMID:23569025
- Tgfb1 (transforming growth factor, beta 1): ISO PMID:23754510
- Tlr2 (toll-like receptor 2): ISO PMID:23754510
- Tlr3 (toll-like receptor 3): ISO PMID:23754510
- Tlr4 (toll-like receptor 4): ISO PMID:23754510
- Tlr7 (toll-like receptor 7): ISO PMID:23754510
- Tlr8 (toll-like receptor 8): ISO PMID:23754510
- Tlr9 (toll-like receptor 9): ISO PMID:23754510
- Tnf (tumor necrosis factor): ISO PMID:23754510
- Tnfrsf18 (TNF receptor superfamily member 18): ISO PMID:23754510

Disease: anogenital venereal wart
A viral infectious disease that results in infection located in skin of vagina, cervix, uterus, anus, penis, scrotum, mouth, or throat, has material basis in human papillomaviruses (types 6 and 11), which are transmitted by direct contact with the skin during oral, genital, or anal sex with an infected partner. The infection has symptom anogenital warts.
Identifier: DOID:11168
Synonyms: anogenital human papilloma virus infectious disease; anogenital warts; condyloma acuminatum; Condylomata Acuminata; Genital Wart; Genital Warts
Parent terms: is a vaginal disease; is a penile disease; is a anus disease; is a skin papilloma; is a Viral Sexually Transmitted Diseases
